Gene set: negative regulation of dephosphorylation (GO:0035305)
Species: Drosophila melanogaster
Database: FlyEnrichr library GO Biological Process 2018
Set type: genes annotated to a Gene Ontology biological process

Genes (14):
- CG13994 (uncharacterized protein)
- CG14689 (uncharacterized protein)
- CG31391 (uncharacterized protein)
- CG31467 (uncharacterized protein)
- CG32812 (uncharacterized protein)
- dap (dacapo)
- endos (endosulfine)
- I-2 (Inhibitor-2)
- I-3 (Inhibitor-3)
- I-t (inhibitor-t)
- Mbs (Myosin binding subunit)
- NiPp1 (Nuclear inhibitor of Protein phosphatase 1)
- rush (rush hour)
- uri (unconventional prefoldin RPB5 interactor)
